Organism: Homo sapiens
Source: Gene Ontology annotations
Aspect: biological process
Evidence codes: IDA direct assay; IEA electronic annotation; IMP mutant phenotype; ISS sequence or structural similarity

Genes annotated directly (7):
- ADCY8 (adenylate cyclase 8): involved in, ISS
- AGER (advanced glycosylation end-product specific receptor): involved in, IDA PMID:25689357
- MLXIPL (MLX interacting protein like): involved in, ISS; IEA
- NKX6-1 (NK6 homeobox 1): involved in, ISS
- PDX1 (pancreatic and duodenal homeobox 1): involved in, ISS; IEA
- USF1 (upstream transcription factor 1): involved in, IMP PMID:7852331; IDA PMID:8576131; ISS; IEA
- USF2 (upstream transcription factor 2, c-fos interacting): involved in, IMP PMID:7852331; IDA PMID:8576131; ISS; IEA

GO term: glucose mediated signaling pathway
The process in which a change in the level of mono- and disaccharide glucose trigger the expression of genes controlling metabolic and developmental processes.
Identifier: GO:0010255
Synonyms: glucose mediated signalling
Parent terms: is a hexose mediated signaling; part of cellular response to glucose stimulus
